# replicative lifespan: decreased (Rotundic acid)

Organism: Saccharomyces cerevisiae S288C
Source: Saccharomyces Genome Database phenotype annotations

Genes whose perturbation gives this phenotype (1):
- PTP1 (tyrosine protein phosphatase PTP1): null, classical genetics, replicative lifespan extension resulting from rotundic acid treatment is completely abolished in the PMID:39872740

Parent terms: is a replicative lifespan: decreased
